Gene set: heme biosynthetic process
Species: Danio rerio
Database: FishEnrichr library Phenotype GeneRIF
Set type: genes linked to the term through PubMed papers that mention both

Genes (9):
- abcb10 (ATP binding cassette subfamily B member 10)
- blvra (biliverdin reductase A)
- blvrb (biliverdin reductase B)
- cat (catalase)
- hmox1a (heme oxygenase 1a)
- keap1a (kelch like ECH associated protein 1a)
- nfe2l2a (nfe2 like bZIP transcription factor 2a)
- sod1 (superoxide dismutase 1, soluble)
- xgb (x globin)
